GO term: autophagosome maturation
Species: Rattus norvegicus
Database: Gene Ontology annotations
Description: Removal of PI3P and Atg8/LC3 after the closure of the phagophore and before the fusion with the endosome/lysosome (e.g. mammals and insects) or vacuole (yeast), and that very likely destabilizes other Atg proteins and thus enables their efficient dissociation and recycling.
Identifier: GO:0097352
Synonyms: autophagic vacuole fusion; autophagic vacuole maturation
Parent terms: is a protein-containing complex disassembly; part of macroautophagy
Child terms with annotated genes: autophagosome membrane docking (9)
Aspect: biological process
Evidence codes: IBA biological aspect of ancestor; IEA electronic annotation; ISO sequence orthology; ISS sequence or structural similarity

Genes annotated directly (11):
- Vcp (valosin-containing protein): involved in, ISS; IBA; IEA; ISO
- Tecpr1 (tectonin beta-propeller repeat containing 1): involved in, ISS; IBA; IEA; ISO
- Snap29 (synaptosome associated protein 29): involved in, ISS; ISO
- Stx17 (syntaxin 17): involved in, ISS; IEA; ISO
- Lamp2 (lysosome associated membrane protein 2): involved in, ISS; IBA; ISO
- Rubcnl (rubicon like autophagy enhancer): involved in, IBA; IEA; ISO
- Vamp8 (vesicle-associated membrane protein 8): involved in, ISS; ISO
- Map1lc3a (microtubule-associated protein 1 light chain 3 alpha): involved in, IBA; IEA; ISO
- Mfsd8 (major facilitator superfamily domain containing 8): acts upstream of or within, ISO | involved in, IBA
- Map1lc3b (microtubule-associated protein 1 light chain 3 beta): involved in, IBA; ISO
- Irgm (immunity-related GTPase M): involved in, ISS; ISO

Genes annotated directly: involved in, IEA; ISO (11):
Atg14, Chmp6, Chmp3, Chmp5, Snx14, Pik3c3, Chmp7, Uvrag, Chmp1a, Becn1, Pik3r4

Genes annotated directly: involved in, ISO (9):
- Chmp1b (charged multivesicular body protein 1B)
- Chmp2a (charged multivesicular body protein 2A)
- Chmp2b (charged multivesicular body protein 2B)
- Chmp4b (charged multivesicular body protein 4B)
- Chmp4c (charged multivesicular body protein 4C)
- Ube2m (ubiquitin-conjugating enzyme E2M)
- Ubqln1 (ubiquilin 1)
- Vps16 (VPS16 core subunit of CORVET and HOPS complexes)
- Vps33a (VPS33A core subunit of CORVET and HOPS complexes)

Genes annotated directly: involved in, IBA (9):
- LOC134484162 (gamma-aminobutyric acid receptor-associated protein-like 2)
- Atp6v0a4 (ATPase H+ transporting V0 subunit a4)
- Afg2b (AAA ATPase AFG2B)
- Gabarapl2 (GABA type A receptor associated protein like 2)
- Atg12 (autophagy related 12)
- Atp6v0a1 (ATPase H+ transporting V0 subunit a1)
- Tcirg1 (T-cell immune regulator 1, ATPase H+ transporting V0 subunit A3)
- Gabarapl1 (GABA type A receptor associated protein like 1)
- Gabarap (GABA type A receptor-associated protein)

Genes annotated directly: acts upstream of or within, ISO (5):
Elp6, Epg5, Mcoln1, Snapin, Cln3

Shown not to apply (5):
- Vti1b (vesicle transport through interaction with t-SNAREs 1B): involved in, ISO
- Wipi2 (WD repeat domain, phosphoinositide interacting 2): involved in, ISO
- Vps33b (VPS33B, late endosome and lysosome associated): involved in, ISO
- Vipas39 (VPS33B interacting protein, apical-basolateral polarity regulator, spe-39 homolog): involved in, ISO
- Vamp7 (vesicle-associated membrane protein 7): involved in, ISO

Further genes annotated to more specific terms (5):
- Atp2a2 (ATPase sarcoplasmic/endoplasmic reticulum Ca2+ transporting 2)
- Calm1 (calmodulin 1)
- Calm2 (calmodulin 2)
- Calm3 (calmodulin 3)
- Vmp1 (vacuole membrane protein 1)
